Organism: Homo sapiens
Source: DisGeNET, all sources
Class: Disease or Syndrome

Score 0.1 to 0.3 (9):
CCND1, HLA-B, LIG4, DNAH11, TOM1, ELL2, TNFRSF13B, ULK4, USP8P1

Score below 0.1, mostly text-mined (5):
- MYD88 (MYD88 innate immune signal transduction adaptor)
- B2M (beta-2-microglobulin)
- CD38 (CD38 molecule)
- ZAP70 (zeta chain of T cell receptor associated protein kinase 70)
- B3GAT1 (beta-1,3-glucuronyltransferase 1)

Disease: Paraproteinemias
UMLS: C0030489
